GO term: citrate metabolic process
Species: Mus musculus
Database: Gene Ontology annotations
Description: The chemical reactions and pathways involving citrate, 2-hydroxy-1,2,3-propanetricarboxylate. Citrate is widely distributed in nature and is an important intermediate in the TCA cycle and the glyoxylate cycle.
Identifier: GO:0006101
Synonyms: citrate metabolism
Parent terms: is a tricarboxylic acid metabolic process
Aspect: biological process
Evidence codes: IBA biological aspect of ancestor; IEA electronic annotation; ISO sequence orthology; ISS sequence or structural similarity

Genes annotated directly (5):
- Acly (ATP citrate lyase): involved in, IEA; ISS; ISO
- Aco1 (aconitase 1): involved in, ISS; IBA; IEA; ISO
- Aco2 (aconitase 2, mitochondrial): acts upstream of or within, ISO | involved in, ISO
- Cs (citrate synthase): involved in, IEA; ISO
- Csl (citrate synthase like): involved in, IEA; ISO
